GO term: positive regulation of cardioblast differentiation
Species: Gallus gallus
Database: Gene Ontology annotations
Description: Any process that activates or increases the frequency, rate or extent of cardioblast differentiation, the process in which a relatively unspecialized mesodermal cell acquires the specialized structural and/or functional features of a cardioblast. A cardioblast is a cardiac precursor cell. It is a cell that has been committed to a cardiac fate, but will undergo more cell division rather than terminally differentiating.
Identifier: GO:0051891
Synonyms: up regulation of cardioblast differentiation; up-regulation of cardioblast differentiation; upregulation of cardioblast differentiation
Parent terms: is a regulation of cardioblast differentiation; is a positive regulation of cardiocyte differentiation; is a positive regulation of stem cell differentiation
Regulates: positively regulates cardioblast differentiation
Aspect: biological process
Evidence codes: IEA electronic annotation; ISA sequence alignment; ISS sequence or structural similarity

Genes annotated directly (4):
- NKX2-5 (NK2 homeobox 5): involved in, IEA
- TGFB2 (transforming growth factor beta 2): involved in, ISS; IEA; ISA PMID:10401723
- DHX36 (DEAH-box helicase 36): involved in, IEA
- TBX5 (T-box 5): involved in, IEA; ISS
